# ZNF585A (zinc finger protein 585A)

Organism: Homo sapiens
Source: ChEA3, Enrichr query co-occurrence library
Content: the 300 genes that most often appear with the factor in gene lists submitted for enrichment analysis

Co-occurring genes (298):
EGR1, ZNF585B, NCOA3, PDPK1, ZNF91, HOOK2, ZNF420, LCOR, ZNF529, ZNF569, ZNF260, COLEC11, ZNF829, BHLHE40, ZNF83, SESN3, FOS, ZNF615, CREBRF, CDKN1A, ZNF571, ZMAT3, ZNF790, TXNIP, TP53INP1,
ZNF253, ATF3, ZNF493, ZNF566, LRIG1, SLC7A11, ZNF772, ZNF568, DDR2, ZNF606, CPEB4, ZNF382, KLF12, ZNF780A, ZNF226, ZNF84, KLF2, ZNF345, ZNF404, SAMD9L, HDAC9, ZNF605, CD44, PIGU, DPYSL2,
ZNF607, ZFP28, ZBTB20, PMAIP1, ZNF567, HOOK1, KLF6, ZNF573, SERPINB8, VSIG2, TSC22D3, ARID5B, MAP1B, CADPS2, ZFP14, JUN, TCF7L2, ZNF302, PTP4A3, ABCA1, ABCB1, KLF4, SYTL2, ZFP82, AURKB,
SLFN5, PLPPR3, BTG1, RHOB, PCDHB16, ZNF43, ZFHX4, ZNF570, ARL4C, ID1, CHD6, MTUS1, DDIT4, LUC7L3, PIK3R1, ZBTB41, ID3, VCAN, ZNF626, FN1, DUSP12, CCN2, PRKCSH, N4BP2L2, ZFP30,
EPHA4, SESTD1, PDE4DIP, MELTF, DLEC1, ZNF528, ZNF347, NAV1, FOSL2, AKAP12, FZD9, ZNF419, DBT, FANCA, NIBAN1, BAZ2B, THBS1, NFIB, FOSB, ZNF461, SLC2A3, ZNF175, INSIG1, IL6ST, ZNF793,
BTG2, SNX16, ADM, CBLB, HSPA13, ANKRD12, SMIM29, ZNF227, ZFP37, PRSS23, ADD3, ANXA1, SLC22A5, ZNF667, ZNF350, ZBTB10, CHEK2, MLF2, PKN1, GNPDA1, KLHL24, ZEB1, ZNF577, GDF15, PRKACB,
PXDN, SIPA1L2, SGK1, FEM1C, VAV3, DNAJB4, UBN2, IGF1R, NRP1, ZNF415, SERPINE1, RALGPS2, HYCC1, JMJD1C, JMY, VEGFA, POLR2D, ZC3H6, DMTF1, ZMAT1, IFIH1, TSC22D2, MXD1, POLR1G, CPM,
RICTOR, DUSP5, CHD9, EEA1, TCP11L2, ATXN1, LPP, ZNF160, ZNF432, HNRNPU, ASNS, SLC38A2, ZNF224, LIFR, JUNB, HECA, TTC14, ZNF274, ZNF875, SLC12A6, TIPARP, FAM13A, KRCC1, WSB1, CELSR1,
FBXO32, BBX, BCL6, CEMIP2, ZNF429, ZNF559, DST, POLR1B, SLC20A1, NBEA, PAG1, SKIL, WNK1, ZNF300, ZNF268, MRTFA, FXR1, MEF2C, ZNF180, ZNF701, ZNF93, ZNF117, CTDSP2, KMT2C, RORA,
MDM2, ZNF649, ZNF383, AHNAK2, AHNAK, RIPOR2, CCNT2, PLEKHA1, SOCS2, DDIT3, NEDD9, ZNF616, RGS2, ZFHX3, SLC38A1, DUSP6, YPEL2, BRIP1, RNF213, ZNF264, ZNF527, BMP2K, IRS2, NUFIP2, ID2,
HBP1, PGF, SULF2, ERRFI1, CDK6, TIA1, ZSCAN18, CYFIP2, DAB2, SENP7, NRIP1, IFIT3, SLF2, METAP2, ZNF610, HSPA4L, MCL1, GADD45A, ZFP90, CCPG1, ZNF711, FADS1, TNRC6B, MYC, SLC5A3,
ZNF546, ZNF14, ZNF320, NR4A1, CLOCK, MINDY2, EPM2AIP1, ATRX, FOXO3, ARRDC3, RRM2B, ANGPT1, BRWD1, ACTA2, IFIT1, MYCBP2, TFPI, LPAR1, LDLR, TOB1, ZNF426, ZNF471, NR3C1
